Organism: Homo sapiens
Source: MSigDB 2026.2.Hs, Reactome pathways

Members (12):
- ARG1 (arginase 1)
- ARG2 (arginase 2)
- ASL (argininosuccinate lyase)
- ASS1 (argininosuccinate synthase 1)
- CPS1 (carbamoyl-phosphate synthase 1)
- NAGS (N-acetylglutamate synthase)
- NMRAL1 (NmrA like redox sensor 1)
- OTC (ornithine transcarbamylase)
- SIRT5 (sirtuin 5)
- SLC25A15 (solute carrier family 25 member 15)
- SLC25A2 (solute carrier family 25 member 2)
- TP53 (tumor protein p53)

Gene list: REACTOME_UREA_CYCLE
Urea cycle
Exact source: R-HSA-70635
